CTTNBP2NL (Homo sapiens): relations recorded in curated interaction databases

CTTNBP2NL interacts with ACTB (BioGRID) [PMID 34079125]; ANKRD28 (BioGRID) [PMID 22863883]; CALM1 (BioGRID) [PMID 35271311]; CALM2 (BioGRID) [PMID 35271311]; CALM3 (BioGRID) [PMID 35271311]; CEP43 (IntAct/BioGRID) [PMID 26638075]; CFTR (IntAct) [PMID 36012204]; CTTN (BioGRID) [PMID 35271311]; CTTNBP2 (IntAct/BioGRID) [PMID 18782753, 24255178]; DYNLL1 (IntAct/BioGRID) [PMID 20360068, 26496610, 33961781, 35271311]; DYNLL2 (BioGRID) [PMID 33961781, 35271311]; DYNLT1 (BioGRID) [PMID 26638075]; DYRK1A (BioGRID) [PMID 31024071]; ESR1 (IntAct/BioGRID) [PMID 31527615]; ESR2 (BioGRID) [PMID 29509190]; FLNC (BioGRID) [PMID 22863883]; G3BP1 (BioGRID) [PMID 26777405, 35831314]; GANAB (BioGRID) [PMID 35831314]; GOLGA2 (BioGRID) [PMID 34079125]; GSK3A (BioGRID) [PMID 36779422]; GSK3B (BioGRID) [PMID 36779422]; HDAC6 (IntAct/BioGRID) [PMID 24255178]; HGS (IntAct/BioGRID) [PMID 25416956]; HSF2BP (IntAct/BioGRID) [PMID 32296183]; HSPA1A (BioGRID) [PMID 32687490, 33961781].
CTTNBP2NL interacts with HSPA1B (BioGRID) [PMID 32687490, 33961781]; HSPA2 (BioGRID) [PMID 33961781]; HSPA7 (BioGRID) [PMID 32687490, 33961781]; MAGEA9 (BioGRID) [PMID 33961781]; MAGEA9B (BioGRID) [PMID 33961781]; MAP4K4 (BioGRID) [PMID 32640226, 35271311]; MINK1 (IntAct/BioGRID) [PMID 32640226, 32707033]; MOB4 (IntAct/BioGRID) [PMID 18782753, 19156129, 24255178, 37536630]; NEK4 (IntAct/BioGRID) [PMID 25798074]; NHLRC2 (BioGRID) [PMID 31594818]; NIPSNAP1 (IntAct/BioGRID) [PMID 24255178]; NTRK1 (BioGRID) [PMID 25921289]; OFD1 (IntAct/BioGRID) [PMID 24255178]; PDCD10 (IntAct/BioGRID) [PMID 18782753, 28514442, 33961781]; PFN1 (BioGRID) [PMID 34079125]; PIP (BioGRID) [PMID 33961781]; PKNOX2 (IntAct/BioGRID) [PMID 32296183]; PML (BioGRID) [PMID 34795231]; PNMA2 (BioGRID) [PMID 33961781]; PPP2CA (IntAct/BioGRID) [PMID 18782753, 26496610, 28330616, 35271311]; PPP2CB (IntAct/BioGRID) [PMID 18782753, 19156129, 26186194, 26496610, 28514442, 33961781 and 1 more]; PPP2R1A (IntAct/BioGRID) [PMID 18782753, 23443559, 26496610, 28330616, 33961781]; PPP2R1B (IntAct/BioGRID) [PMID 18782753]; PRDM14 (IntAct/BioGRID) [PMID 28514442, 33961781]; RNF123 (BioGRID) [PMID 29676528].
CTTNBP2NL interacts with RUFY3 (IntAct/BioGRID) [PMID 24255178]; SBF1 (BioGRID) [PMID 27432908]; SPINK2 (IntAct/BioGRID) [PMID 28514442, 33961781]; STK24 (IntAct/BioGRID) [PMID 18782753, 23455922, 32707033]; STK25 (IntAct/BioGRID) [PMID 18782753, 23455922, 26186194, 28514442, 32707033, 33961781 and 1 more]; STK26 (IntAct/BioGRID) [PMID 18782753, 23455922, 32707033, 35271311]; STK3 (BioGRID) [PMID 24255178]; STK4 (BioGRID) [PMID 24255178]; STRIP1 (IntAct/BioGRID) [PMID 18782753, 24255178, 33961781]; STRIP2 (IntAct/BioGRID) [PMID 18782753, 33961781]; STRN (IntAct/BioGRID) [PMID 18782753, 24255178, 24366813, 26344197, 26496610, 33961781]; STRN3 (IntAct/BioGRID) [PMID 18782753, 24255178, 24366813, 26496610, 33961781]; STRN4 (IntAct/BioGRID) [PMID 18782753, 24255178]; TCTE1 (IntAct) [PMID 26638075]; TNIK (IntAct/BioGRID) [PMID 32640226, 32707033]; TRIM25 (BioGRID) [PMID 29117863]; USHBP1 (IntAct/BioGRID) [PMID 25416956]; USP15 (BioGRID) [PMID 29299163]; VASP (BioGRID) [PMID 34079125]; VIRMA (BioGRID) [PMID 29507755]; YPEL1 (IntAct/BioGRID) [PMID 28514442, 33961781]; ZC2HC1C (BioGRID) [PMID 33961781]; ZNF331 (IntAct/BioGRID) [PMID 28514442, 33961781]; ZNF550 (IntAct/BioGRID) [PMID 28514442, 33961781]; ZRANB1 (IntAct/BioGRID) [PMID 19615732, 23277359, 33853758, 35944360].